GO term: positive regulation of T cell mediated cytotoxicity
Species: Homo sapiens
Database: Gene Ontology annotations
Description: Any process that activates or increases the frequency, rate or extent of T cell mediated cytotoxicity.
Identifier: GO:0001916
Synonyms: positive regulation of T cell mediated apoptosis; positive regulation of T cell mediated cell death; positive regulation of T cell mediated cell killing; positive regulation of T lymphocyte mediated cytotoxicity; positive regulation of T-cell mediated apoptosis; positive regulation of T-cell mediated cell death
Parent terms: is a positive regulation of leukocyte mediated cytotoxicity; is a regulation of T cell mediated cytotoxicity; is a positive regulation of T cell mediated immunity
Regulates: positively regulates T cell mediated cytotoxicity
Child terms with annotated genes: positive regulation of T cell mediated cytotoxicity directed against tumor cell target (2); susceptibility to T cell mediated cytotoxicity (2)
Aspect: biological process
Evidence codes: IBA biological aspect of ancestor; IDA direct assay; IEA electronic annotation; IMP mutant phenotype; ISS sequence or structural similarity

Genes annotated directly (11):
- IL23R (interleukin 23 receptor): involved in, ISS
- IL12RB1 (interleukin 12 receptor subunit beta 1): involved in, ISS
- STX7 (syntaxin 7): involved in, IMP PMID:21438968
- XCL1 (X-C motif chemokine ligand 1): involved in, IDA PMID:18832695
- HLA-DRB1 (major histocompatibility complex, class II, DR beta 1): involved in, IDA PMID:29884618
- HLA-DRA (major histocompatibility complex, class II, DR alpha): involved in, IDA PMID:29884618
- HLA-E (major histocompatibility complex, class I, E): involved in, IDA PMID:20195504; IDA PMID:25631937; IBA
- HLA-A (major histocompatibility complex, class I, A): involved in, IDA PMID:22031944; IDA PMID:2420472; IDA PMID:25631937; IDA PMID:8805302; 1 more
- HLA-B (major histocompatibility complex, class I, B): involved in, IDA PMID:2420472; IBA
- IL12A (interleukin 12A): involved in, IDA PMID:1674604; IDA PMID:2204066
- HLA-F (major histocompatibility complex, class I, F): involved in, IMP PMID:23851683; IBA

Genes annotated directly: involved in, IBA (15):
RAET1E, CD1D, RAET1G, HLA-H, HLA-G, AZGP1, CD1E, ULBP3, CD1A, ULBP2, ULBP1, CD1B, RAET1L, CD1C, HLA-C

Genes annotated directly: involved in, ISS; IEA (4):
- IL23A (interleukin 23 subunit alpha)
- CYRIB (CYFIP related Rac1 interactor B)
- IL12B (interleukin 12B)
- FADD (Fas associated via death domain)

Further genes annotated to more specific terms (4):
- MR1 (major histocompatibility complex, class I-related)
- NECTIN2 (nectin cell adhesion molecule 2)
- SLC22A13 (solute carrier family 22 member 13)
- PVR (PVR cell adhesion molecule)
